Disease: autosomal recessive nonsyndromic deafness 16
Species: Homo sapiens
Database: Alliance of Genome Resources disease annotations
Description: An autosomal recessive nonsyndromic deafness that is characterized by prelingual onset with severe to profound, stable hearing loss and has material basis in mutation in the STRC gene on chromosome 15q15.
Identifier: DOID:0110471
Synonyms: autosomal recessive deafness 16; AUTOSOMAL RECESSIVE NONSYNDROMIC HEARING LOSS 16; DFNB16; STRC-RELATED CONDITION; STRC-RELATED DISORDERS
Parent terms: is a autosomal recessive nonsyndromic deafness
Evidence codes: IAGP association of genotype and phenotype; IEA electronic annotation

Associated genes (2):
- STRC (stereocilin): implicated, IAGP | implicated via orthology, IEA based on Strc (Mmu)
- STRCP1 (stereocilin pseudogene 1): implicated via orthology, IEA based on Strc (Mmu)
